Organism: Rattus norvegicus
Source: Gene Ontology annotations
Aspect: biological process
Evidence codes: IEA electronic annotation; ISO sequence orthology; ISS sequence or structural similarity

Genes annotated directly (2):
- E2f7 (E2F transcription factor 7): involved in, ISS; IEA; ISO
- E2f8 (E2F transcription factor 8): involved in, ISS; IEA; ISO

Genes annotated directly: acts upstream of or within, ISO (4):
- Dnmt3l (DNA methyltransferase 3 like)
- Fzd5 (frizzled class receptor 5)
- Htra1 (HtrA serine peptidase 1)
- Map3k4 (mitogen activated protein kinase kinase kinase 4)

Further genes annotated to more specific terms (1):
- Ascl2 (achaete-scute family bHLH transcription factor 2)

GO term: chorionic trophoblast cell differentiation
The process in which relatively unspecialized cells of the ectoplacental cone acquire specialized structural and/or functional features that characterize chorionic trophoblasts. These cells will migrate towards the spongiotrophoblast layer and give rise to syncytiotrophoblasts of the labyrinthine layer.
Identifier: GO:0060718
Parent terms: is a cell differentiation; part of chorion development
Child terms with annotated genes: chorionic trophoblast cell development (1)
